Organism: Xenopus laevis
Source: Gene Ontology annotations
Aspect: molecular function
Evidence codes: IEA electronic annotation

Genes annotated directly (1):
- mmut.S: enables, IEA

GO term: methylmalonyl-CoA mutase activity
Catalysis of the reaction: (R)-methylmalonyl-CoA = succinyl-CoA.
Identifier: GO:0004494
Parent terms: is a intramolecular transferase activity
